Set: 18922970-Table1d
Species: Homo sapiens
Database: Harmonizome dataset GeneSigDB Published Gene Signatures
Study: PMID:18922970
Link: http://genesigdb.org/genesigdb/signaturedetail.jsp?signatureId=18922970-Table1d
Set type: PubMedID
Association: gene-PubMedID associations by PubMedID of publication reporting gene signature
Measurement: association by data aggregation

Genes (18):
- SMOX (spermine oxidase)
- IL1R2 (interleukin 1 receptor type 2)
- ID1 (inhibitor of DNA binding 1)
- ZNF771 (zinc finger protein 771)
- CSF3 (colony stimulating factor 3)
- HMCN2 (hemicentin 2)
- S100A9 (S100 calcium binding protein A9)
- H2AC18 (H2A clustered histone 18)
- S100A8 (S100 calcium binding protein A8)
- PFKL (phosphofructokinase, liver type)
- H2AJ (H2A.J histone)
- HSD17B2 (hydroxysteroid 17-beta dehydrogenase 2)
- C3 (complement C3)
- COL6A1 (collagen type VI alpha 1 chain)
- DPM3 (dolichyl-phosphate mannosyltransferase subunit 3, regulatory)
- COL12A1 (collagen type XII alpha 1 chain)
- ADAM8 (ADAM metallopeptidase domain 8)
- CYP1B1 (cytochrome P450 family 1 subfamily B member 1)
